Organism: Homo sapiens
Source: miEAA, miRTarBase mature

microRNAs (8):
hsa-miR-124-3p, hsa-miR-6868-3p, hsa-miR-1250-3p, hsa-miR-4275, hsa-miR-543, hsa-miR-944, hsa-miR-3143, hsa-miR-205-5p

microRNA set: SPDL1
